Organism: Homo sapiens
Source: DisGeNET, all sources
Class: Finding

Score 0.1 to 0.3 (14):
APC CASP10 KLF6 ERBB2 FGFR2 IRF1 KRAS KRT8 KRT18 SMAD4 MUTYH PIK3CA STK11 TP53

Disease: Increased level of L-fucose in urine
UMLS: C4703633
